Organism: Mus musculus
Source: Rat Genome Database disease ontology annotations
Evidence codes: EXP inferred from experiment; IAGP association of genotype and phenotype; IDA direct assay; IEA electronic annotation; IEP expression pattern; IGI genetic interaction; IMP mutant phenotype; ISO sequence orthology

Genes annotated directly (371):
- Snap25: ISO from CTD PMID:14708030
- Oprk1: severity, ISO PMID:37177778
- Mme: ISO from ClinVar PMID:25741868
- Fos: treatment, ISO PMID:34431619
- Dnmt3a: IDA PMID:20729844; IEP PMID:20729844; ISO from ClinVar PMID:25741868
- Dixdc1: ISO from CTD PMID:27752079
- Mc4r: ISO from ClinVar PMID:18559663 | treatment, ISO PMID:18499089
- Csf3: ISO from CTD PMID:9018096
- Rb1: ISO from ClinVar PMID:25741868
- Ren1: ISO PMID:29960014
- Sod1: ISO from CTD PMID:19605942
- Prkar1a: ISO from ClinVar PMID:25741868
- Mitf: ISO from ClinVar PMID:25741868
- Gsk3b: ISO from CTD PMID:20357757 | treatment, ISO PMID:19815943
- Nlrp12: ISO from ClinVar PMID:28492532
- Nod2: ISO from ClinVar PMID:11385576
- Prph2: ISO from ClinVar PMID:11139241
- Dsp: ISO from ClinVar PMID:25741868
- Kcnq3 (potassium voltage-gated channel, subfamily Q, member 3): ISO from ClinVar PMID:28492532
- Prep: ISO PMID:17415460
- Gria1: treatment, IEP PMID:32048672
- Ppp2r5c: ISO from ClinVar PMID:25741868
- Abat: ISO PMID:21914462
- Ndufaf7: ISO from ClinVar PMID:25741868
- Mrpl3: ISO from ClinVar PMID:28492532
- Gata2: ISO from ClinVar PMID:21892162; ISO PMID:25340772
- Bche (butyrylcholinesterase): ISO from ClinVar PMID:10446378
- Gars1: ISO from ClinVar PMID:28492532
- Nars2: ISO from ClinVar PMID:28492532
- Mutyh: ISO from ClinVar PMID:11818965
- Gins1: ISO from ClinVar PMID:28492532
- Csgalnact1: ISO from ClinVar PMID:28492532
- Clcn1: ISO from ClinVar PMID:10737121
- Tsc2: ISO from ClinVar PMID:25741868
- Hdac5: ISO PMID:24495952
- Il6ra: ISO PMID:23589140
- P3h1: ISO from ClinVar PMID:25741868
- Mfn2: ISO from ClinVar PMID:28492532 | treatment, ISO PMID:22244747
- Gdnf: ISO PMID:24022000
- Crat: ISO from ClinVar PMID:28492532
- Nppc: ISO PMID:35642741
- Abl1: IEP PMID:31396300
- Ndufb7: susceptibility, ISO PMID:22311638
- Pde4d: ISO PMID:22487514
- Bax: treatment, ISO PMID:21308783
- B4galt7: ISO from ClinVar PMID:28492532
- Chrnb4: ISO PMID:28420875
- Cdk5: treatment, ISO PMID:21682945
- Bcl2l1: treatment, ISO PMID:21308783
- Drd1: ISO PMID:17558292
- Acp5 (acid phosphatase 5, tartrate resistant): ISO from ClinVar PMID:28492532
- Tg: ISO from CTD PMID:30373627
- Calhm2: IAGP from MouseDO
- Slc6a4: ISO from CTD PMID:12898347; ISO PMID:18295409; ISO PMID:20808944; 2 more | severity, ISO PMID:22134442; ISO PMID:30582858 | susceptibility, ISO PMID:23096047 | treatment, ISO PMID:20664233
- Mif: ISO from CTD PMID:20177408
- Nthl1: ISO from ClinVar PMID:25741868
- Atp2a1: ISO from ClinVar PMID:28492532
- Slc5a7: ISO PMID:28420875
- Drp2: ISO from ClinVar PMID:25741868
- Gaa: ISO from ClinVar PMID:18414213
- Spink1: ISO from ClinVar PMID:10691414
- Pacs1: ISO from ClinVar PMID:28492532
- Adora2a: ISO from CTD PMID:26860412
- Pomt2: ISO from ClinVar PMID:28492532
- Nf1: ISO from ClinVar PMID:10678181
- Msh6: ISO from ClinVar PMID:17531815
- Stk4: ISO from ClinVar PMID:22174160
- Gamt: ISO from ClinVar PMID:24415674
- Gpr143: ISO from ClinVar PMID:16704458
- Htr7: IMP PMID:16828124; ISO from CTD PMID:21859099
- Cacna1h: ISO from ClinVar PMID:25741868
- Acsl4: ISO from CTD PMID:15108178
- Abcc6: ISO from ClinVar PMID:10811882
- Syn1: ISO from ClinVar PMID:25741868
- Hcn4: ISO from ClinVar PMID:25741868
- Spg11: ISO from ClinVar PMID:25741868
- Cebpa: ISO from ClinVar PMID:14726504
- Fgf2: ISO from CTD PMID:16861106
- Stat1: ISO from ClinVar PMID:28492532
- Psmg2: ISO from ClinVar PMID:28492532
- Chrna3: ISO PMID:28420875
- Gucy2e: ISO from ClinVar PMID:10951519
- Prdm16 (PR domain containing 16): ISO from ClinVar PMID:24033266
- Npr2: ISO from ClinVar PMID:28492532
- Uqcrb: ISO PMID:22311638
- Samd9l (sterile alpha motif domain containing 9-like): ISO from ClinVar PMID:28492532
- Ptch1: ISO from ClinVar PMID:25741868
- Mir382: treatment, ISO PMID:32982244
- Drd2: ISO PMID:21596067; ISO PMID:9513185
- Esr2: treatment, ISO PMID:24128867
- Cpt2: ISO from ClinVar PMID:10090476
- Cyp2c52-ps: ISO PMID:20595028
- Vps13b: ISO from ClinVar PMID:28492532
- Crhr2: ISO PMID:20860876
- Nadk2: ISO from ClinVar PMID:28492532
- Tmem127: ISO from ClinVar PMID:20154675
- Smad3: ISO from ClinVar PMID:25741868
- Bicd2: ISO from ClinVar PMID:28492532
- Cadm1: ISO from CTD PMID:22113448
- Bard1: ISO from ClinVar PMID:25741868
- Nefl: ISO PMID:17683840
- Xylt2: ISO from ClinVar PMID:26027496
- Becn1: disease progression, ISO PMID:25386878 | treatment, IEP PMID:25386878
- Reln: ISO from CTD PMID:14708030; ISO from ClinVar PMID:25741868
- Tmem126b: ISO from ClinVar PMID:25741868
- Ryr1: ISO from ClinVar PMID:25741868
- Cnr2: ISO from CTD PMID:18286196
- Whrn: ISO from ClinVar PMID:21569298
- Alb: ISO from CTD PMID:9029664
- Col3a1: ISO from ClinVar PMID:17576681
- Gck: ISO from ClinVar PMID:27269892
- Chat: ISO PMID:28420875
- Ccdc78: ISO from ClinVar PMID:28492532
- Mpv17: ISO from ClinVar PMID:23714749
- Nlrp3: ISO from ClinVar PMID:11687797
- Dbh: ISO PMID:19120095
- Fth1: ISO from CTD PMID:17063146
- Mpdz: ISO from ClinVar PMID:28492532
- Zbtb20: ISO from ClinVar PMID:25741868
- Tgfbr1: ISO from ClinVar PMID:25741868
- Trem1: treatment, ISO PMID:32009956
- Cftr: ISO from ClinVar PMID:11186891
- Ttn: ISO from ClinVar PMID:25589632
- Syne2: ISO from ClinVar PMID:28492532
- Oprm1: ISO PMID:21143246
- Erbin: ISO from ClinVar PMID:28492532
- Scn4a: ISO from ClinVar PMID:1310898
- Prnp (prion protein): ISO from ClinVar PMID:25741868
- Capn3: ISO from ClinVar PMID:14981715
- Ntrk2: IGI PMID:20956301; ISO PMID:22097208 | treatment, IEP PMID:31820774; IEP PMID:33721753; ISO PMID:31601968; 4 more
- Brip1: ISO from ClinVar PMID:16280053
- Pdgfb: ISO from ClinVar PMID:25741868
- Recql (RecQ protein-like): ISO from ClinVar PMID:28492532
- Brca2: ISO from ClinVar PMID:12655567
- Acads: ISO from ClinVar PMID:25741868
- Abca4: ISO from ClinVar PMID:10413692
- Pik3r2: ISO from ClinVar PMID:28492532
- Kdm5c: ISO from ClinVar PMID:19826449
- Col5a1: ISO from ClinVar PMID:25741868
- Ryr2: ISO from ClinVar PMID:23861362
- Cdh1: ISO from ClinVar PMID:20921021
- Synj1: ISO from ClinVar PMID:28492532
- Prl: ameliorates, ISO PMID:3757769
- Dnmt1: ISO from ClinVar PMID:28492532
- Ntrk1: ISO from ClinVar PMID:25741868
- Mrtfa: ISO from ClinVar PMID:28492532
- Slc39a13: ISO from ClinVar PMID:28492532
- Pawr: ISO PMID:21596067
- Scn11a: ISO from ClinVar PMID:16199547
- Th: ISO PMID:24495952
- Nefh: ISO from ClinVar PMID:17576681
- Stk11: ISO from ClinVar PMID:24033266
- Scn8a: ISO from ClinVar PMID:25741868
- Pnkp: ISO from ClinVar PMID:17576681
- Duox2: ISO from ClinVar PMID:25741868
- Stat3: IEP PMID:31396300
- Msh3: ISO from ClinVar PMID:25741868
- Kmo: ISO PMID:29217494
- Twnk (twinkle mtDNA helicase): ISO from ClinVar PMID:11431692
- Rpgrip1l: ISO from ClinVar PMID:28492532
- Crh: ISO from CTD PMID:12438692; ISO PMID:20860876
- Adra1a: IDA PMID:19540213
- Kcnk2: ISO from CTD PMID:21871532 | susceptibility, IMP PMID:16906152
- Gata1: IMP PMID:22885997; ISO PMID:22885997; ISO PMID:25340772
- Chrm2: ISO PMID:20830301
- Nfkb1: IEP PMID:31396300
- Oxtr: susceptibility, ISO PMID:27818356; ISO PMID:28024273
- Il1rn: ISO PMID:22427156
- Tph2: ISO from CTD PMID:17950541; ISO PMID:29625215 | treatment, IEP PMID:23639882; IEP PMID:37716030; ISO PMID:36842645
- Npy2r: treatment, ISO PMID:21803058
- Mlh1 (mutL homolog 1): ISO from ClinVar PMID:25741868
- Galr2: treatment, IDA PMID:23639882
- Hbb-b1: ISO from ClinVar PMID:11830454
- Rnf103: ISO PMID:11071867
- Atrx: ISO from ClinVar PMID:25741868
- Htr2a: IEA from GAD PMID:15118671 | treatment, ISO PMID:18239281; ISO PMID:30628811
- L1cam: ISO PMID:20018220
- Wwox: ISO from ClinVar PMID:28492532
- Igf1: ISO PMID:26792039
- Atl1 (atlastin GTPase 1): ISO from ClinVar PMID:21336785
- Mgme1: ISO from ClinVar PMID:25058219
- Bdnf: ISO from CTD PMID:16330021; ISO PMID:20227453; ISO PMID:20920483; 1 more | treatment, IEP PMID:31820774; IEP PMID:33721753; IEP PMID:37716030; 6 more
- Galr1: treatment, IEP PMID:23639882
- Cp: ISO from ClinVar PMID:16629161
- Tubb4a: ISO from ClinVar PMID:25741868
- Dnajb6: ISO from ClinVar PMID:25741868
- Mpz: ISO from ClinVar PMID:12805115
- Trpv4: ISO from ClinVar PMID:25741868
- Fbn1: ISO from ClinVar PMID:24033266
- Def6: ISO from ClinVar PMID:28492532
- mt-Te: ISO from ClinVar PMID:28027978
- Brat1: ISO from ClinVar PMID:26467025
- Cubn: ISO from ClinVar PMID:25741868
- Mapk1: ISO PMID:21070506
- Mrpl44 (mitochondrial ribosomal protein L44): ISO from ClinVar PMID:28492532
- Gabra1 (gamma-aminobutyric acid type A receptor subunit alpha 1): ISO from ClinVar PMID:28492532
- Npy1r: ISO from CTD PMID:9729278 | treatment, ISO PMID:19623606; ISO PMID:21803058
- Prx: ISO from ClinVar PMID:28492532
- Glo1: ISO from CTD PMID:22113448
- Spop (speckle-type BTB/POZ protein): ISO from ClinVar PMID:25741868
- Panx1: ISO PMID:35642741
- Myh11: ISO from ClinVar PMID:25741868
- Il1b: IEP PMID:31396300; ISO PMID:15000880; ISO PMID:31396300
- Col12a1: ISO from ClinVar PMID:25741868
- Ankzf1: ISO from ClinVar PMID:28492532
- Vars2: ISO from ClinVar PMID:28492532
- Cyp1a2: ISO PMID:20595028
- Kctd7: ISO from ClinVar PMID:28492532
- Plcg2: ISO from ClinVar PMID:25741868
- Nexmif: ISO from ClinVar PMID:28492532
- Nos1ap: treatment, ISO PMID:19587612
- Max: ISO from ClinVar PMID:25741868
- Alms1: ISO from ClinVar PMID:25741868
- Suclg2: ISO from ClinVar PMID:28492532
- Aire: ISO from ClinVar PMID:18682433
- Ank2: ISO from ClinVar PMID:23861362
- Cyp2b10: ISO PMID:20595028
- Msto1: ISO from ClinVar PMID:25741868
- Gpx1: ISO PMID:23707456
- Gal: treatment, IEP PMID:23639882
- Myo1e: ISO from ClinVar PMID:28492532
- S100a10: ISO from CTD PMID:21682946; ISO PMID:21682946
- Crhbp: ISO PMID:14573312; ISO PMID:19631474; ISO PMID:21143246
- Cyc1: ISO from ClinVar PMID:28492532
- Jun: ISO PMID:10719210
- Dysf: ISO from ClinVar PMID:17698709
- Drd5: ISO from CTD PMID:14708030
- Myh7: ISO from ClinVar PMID:12820698
- Cdh23: ISO from ClinVar PMID:28492532
- Chek2: ISO from ClinVar PMID:10617473
- Ogdhl: ISO from ClinVar PMID:28017472
- Mars1 (methionine-tRNA synthetase 1): ISO from ClinVar PMID:24103465
- Notch3: ISO from ClinVar PMID:11102981
- Lzts1: ISO from ClinVar PMID:28492532
- Man1b1: ISO from ClinVar PMID:24566669
- Selp: ISO from CTD PMID:25451969
- Setd5: ISO from ClinVar PMID:25741868
- Disc1: ISO from CTD PMID:29643356
- Msh2 (mutS homolog 2): ISO from ClinVar PMID:25741868
- Il6: IEP PMID:31396300; ISO from CTD PMID:18458677; ISO PMID:23571152; 3 more | treatment, ISO PMID:28083615
- Ngf: ISO PMID:19129380
- mt-Tv: ISO from ClinVar PMID:31965079
- Gabra5: ISO PMID:9267853
- Ung: ISO from ClinVar PMID:17029639
- Xirp2: ISO PMID:35642741
- Avpr1b: treatment, IEP PMID:26700241; ISO PMID:24654684
- Plekhg5: ISO from ClinVar PMID:28492532
- Gpx3: treatment, ISO PMID:33935736
- Nrxn1: ISO from ClinVar PMID:25741868
- Pdgfra: ISO from ClinVar PMID:25741868
- Wrn: ISO from ClinVar PMID:25741868
- Apc: ISO from ClinVar PMID:10713886
- mt-Co2: IEP PMID:31396300
- Pomc: ISO from CTD PMID:18201294
- Med12: ISO from ClinVar PMID:25741868
- Chrnb3: ISO PMID:28420875
- Scn5a: ISO from ClinVar PMID:24631775
- Col4a1: ISO from ClinVar PMID:17078022
- Gabrb1: ISO PMID:21143246
- Med25 (mediator complex subunit 25): ISO from ClinVar PMID:25527630
- Brca1: ISO from ClinVar PMID:28492532
- Slc6a1: ISO from ClinVar PMID:28492532
- Agrn: ISO from ClinVar PMID:25741868
- Rhoa: ISO from ClinVar PMID:25741868
- Htr1a: ISO PMID:10578452; ISO PMID:21512427
- S100b: ISO PMID:21843601
- Cyp2e1 (cytochrome P450, family 2, subfamily e, polypeptide 1): ISO PMID:20595028
- Ifna2 (interferon alpha 2): ISO from CTD PMID:12297606
- Mfap5: ISO from ClinVar PMID:28492532
- Cat: ISO PMID:31396300
- Fat1: ISO from ClinVar PMID:28492532
- Neb: ISO from ClinVar PMID:25741868
- Ift74: ISO from ClinVar PMID:25741868
- Nqo1: treatment, ISO PMID:28763303
- Scn9a: ISO from ClinVar PMID:28492532
- Atp7b: ISO from ClinVar PMID:18373411
- Ghrl: ISO from CTD PMID:19272368
- Nr3c1: ISO from CTD PMID:14708030; ISO PMID:21837980; ISO PMID:31329100 | treatment, ISO PMID:27221032; ISO PMID:32982244
- Rapsn: ISO from ClinVar PMID:12651869
- Npy: ISO PMID:14757324; ISO from CTD PMID:17572454; ISO PMID:22406386 | treatment, ISO PMID:19623606
- Efemp1: ISO from ClinVar PMID:25741868
- Atm: ISO from ClinVar PMID:15054841
- Slc2a10: ISO from ClinVar PMID:17935213
- Phip: ISO from ClinVar PMID:16199547
- Sdhd: ISO from ClinVar PMID:25741868
- Scn10a: ISO from ClinVar PMID:28492532
- Fbn2: ISO from ClinVar PMID:25741868
- Kcnh2: ISO from ClinVar PMID:10973849
- Cps1: ISO from ClinVar PMID:21120950
- Tert: ISO from ClinVar PMID:28492532
- Ins1 (insulin I): EXP from CTD PMID:34352274
- Pla2g2a: ISO PMID:22331023
- Col1a1: ISO from ClinVar PMID:11113887
- Zfp469: ISO from ClinVar PMID:28492532
- Fadd: treatment, ISO PMID:30138765
- Polg: ISO from ClinVar PMID:11431686
- Abcb4: ISO from ClinVar PMID:17726488
- Creb1: ISO PMID:26762379 | treatment, ISO PMID:31257291
- Aldh18a1: ISO from ClinVar PMID:28492532
- Mfn1: ISO from ClinVar | treatment, IEP PMID:22244747
- Dctn1: ISO from ClinVar PMID:28492532
- Slc18a2: IMP PMID:17898223
- Ftl1: ISO from CTD PMID:17063146
- Map1lc3a: treatment, IEP PMID:25386878
- Fgfr1 (fibroblast growth factor receptor 1): ISO from CTD PMID:16861106
- Fosb: ISO PMID:27494187
- Notch1: ISO from ClinVar PMID:28492532
- Gsk3a: ISO from CTD PMID:20357757
- Kcna1: ISO from ClinVar PMID:28492532
- Alpl: ISO from ClinVar PMID:10679946
- Hgsnat: ISO from ClinVar PMID:25741868
- Cacna1g: ISO from ClinVar PMID:25741868
- Man2b1: ISO from ClinVar PMID:28492532
- Cyp21a1: ISO from ClinVar PMID:12213891
- Ngfr: ISO PMID:15274039
- App (amyloid beta precursor protein): ISO from ClinVar PMID:11528419
- Tcap: ISO from ClinVar PMID:16911908
- Ankrd26: ISO from ClinVar PMID:28492532
- Pitrm1: ISO from ClinVar PMID:25741868
- Gnb1: ISO from CTD PMID:22113448
- Stk33 (serine/threonine kinase 33): ISO PMID:35642741
- Slc6a2: ISO from ClinVar; ISO PMID:18800064
- Snca: ISO PMID:18800064; ISO PMID:19198857
- Adamts2: ISO from ClinVar PMID:28492532
- Tgfbr2: ISO from ClinVar PMID:21270064
- Nos1: ISO from CTD PMID:17854383 | treatment, ISO PMID:20571741
- Col1a2: ISO from ClinVar PMID:12362985
- Pik3cd: ISO from ClinVar PMID:25741868
- Dscaml1: ISO from ClinVar PMID:28492532
- Slx4: ISO from ClinVar PMID:21240277
- Pycr1: ISO from ClinVar PMID:25741868
- Msl3: ISO from ClinVar PMID:25741868
- Tbk1: ISO from ClinVar PMID:25700176
- Crp: ISO PMID:22972567
- Atp5pd: treatment, ISO PMID:25641667
- Vrk1: ISO from ClinVar PMID:18414213
- Blm: ISO from ClinVar PMID:25741868
- Col9a1: ISO from ClinVar PMID:28492532
- Fasl: ISO from ClinVar PMID:28492532
- Pnpt1: ISO from ClinVar PMID:24088041
- Eln (elastin): ISO from ClinVar PMID:10942104
- Adra2a: ISO PMID:20047711
- Cav1 (caveolin 1, caveolae protein): ISO from ClinVar PMID:25741868
- Ears2: ISO from ClinVar PMID:22492562
- Pah: ISO from ClinVar PMID:11486900
- Sncg: ISO PMID:18800064
- Mthfr: ISO from CTD PMID:17074966
- Pon1: ISO from CTD PMID:19272368
- Hivep2 (human immunodeficiency virus type I enhancer binding protein 2): ISO from ClinVar PMID:12527760
- Lrsam1: ISO from ClinVar PMID:25741868
- Htr3b: susceptibility, ISO PMID:16487942
- Pdyn: ISO PMID:24816773
- Spata7 (spermatogenesis associated 7): ISO from ClinVar PMID:25741868
- Mogs: ISO from ClinVar PMID:25741868
- Mcpt1 (mast cell protease 1): EXP from CTD PMID:19058337
- Tph1: ISO PMID:16165107; ISO PMID:17134762; ISO PMID:24495952
- Ptgs2: ISO from CTD PMID:19356723
- Nts: ISO PMID:35642741
- Pole: ISO from ClinVar PMID:24033266
- Pcx: ISO from ClinVar PMID:28492532
- Myh6: ISO from ClinVar PMID:28492532
- Ppp1r1b: treatment, ISO PMID:27457507
- Coasy: ISO from ClinVar PMID:25741868
- Ltbp2: ISO from ClinVar PMID:28492532
- Crhr1: ISO PMID:20860876
- Dmd: ISO from ClinVar PMID:28492532
- Ncam1: treatment, ISO PMID:29217494
- Septin9: ISO from ClinVar PMID:16186812
- Gnb3: susceptibility, ISO PMID:12634518
- Tgfb2: ISO from ClinVar PMID:22772368
- Pnpo: ISO from ClinVar PMID:17216302

Genes annotated directly: ISO from ClinVar (32):
Baz2b Ddhd1 Ophn1 B4galnt1 Kcnq5 Pnpla3 Sirt5 Atp13a2 Syne4 Tcf4 Hnrnpu Wdr81 Tanc2 Stag2 Lrpprc Unc13a mt-Nd1 Gfap Ltbp4 Csnk2b Triobp Prkg1 Shank3 Pten Ddx3x
Ash1l mt-Cytb Gabra6 Cacna1a Mdn1 Coq8b Galnt2

Shown not to apply (2):
- Avpr1b : no association, ISO PMID:23068076
- Cdk5r1 (cyclin dependent kinase 5, regulatory subunit 1): ISO PMID:21682945

Further genes annotated to more specific terms (48):
- Adcy3 (adenylate cyclase 3)
- Apoa1 (apolipoprotein A-I)
- Apoa4 (apolipoprotein A-IV)
- Arrb1 (arrestin, beta 1)
- Atosb (atos homolog B)
- Ca1 (carbonic anhydrase 1)
- Cacna1c (calcium channel, voltage-dependent, L type, alpha 1C subunit)
- Calm2 (calmodulin 2)
- Cntnap2 (contactin associated protein-like 2)
- Crtc1 (CREB regulated transcription coactivator 1)
- Ctnnd2 (catenin delta 2)
- Cyp2d22 (cytochrome P450, family 2, subfamily d, polypeptide 22)
- Dgka (diacylglycerol kinase, alpha)
- Dusp1 (dual specificity phosphatase 1)
- Edn1 (endothelin 1)
- Eif4b (eukaryotic translation initiation factor 4B)
- Fkbp5 (FK506 binding protein 5)
- Foxp2 (forkhead box P2)
- Frem3 (Fras1 related extracellular matrix protein 3)
- Gabrd (gamma-aminobutyric acid (GABA) A receptor, subunit delta)
- Gad1 (glutamate decarboxylase 1)
- Gad2 (glutamic acid decarboxylase 2)
- Galr3 (galanin receptor 3)
- Hap1 (huntingtin-associated protein 1)
- Hspa1a (heat shock protein family A (Hsp70) member 1A)
- Hspa1l (heat shock protein 1-like)
- Htr1b (5-hydroxytryptamine (serotonin) receptor 1B)
- Htr2c (5-hydroxytryptamine (serotonin) receptor 2C)
- Ifi44l (interferon-induced protein 44 like)
- Il10 (interleukin 10)
- Il2 (interleukin 2)
- Il3 (interleukin 3)
- Il5 (interleukin 5)
- Isg15 (ISG15 ubiquitin-like modifier)
- Marcks (myristoylated alanine rich protein kinase C substrate)
- Mc1r (melanocortin 1 receptor)
- Morc1 (microrchidia 1)
- Mpo (myeloperoxidase)
- Nr4a1 (nuclear receptor subfamily 4, group A, member 1)
- Nrg1 (neuregulin 1)
- Psme1 (proteasome (prosome, macropain) activator subunit 1 (PA28 alpha))
- Raph1 (Ras association (RalGDS/AF-6) and pleckstrin homology domains 1)
- Serpine1 (serine (or cysteine) peptidase inhibitor, clade E, member 1)
- Sod2 (superoxide dismutase 2, mitochondrial)
- Tac1 (tachykinin 1)
- Tent5a (terminal nucleotidyltransferase 5A)
- Tlr7 (toll-like receptor 7)
- Xdh (xanthine dehydrogenase)

Disease: depressive disorder
A mood disorder characterized by persistent sadness, emptiness, or irritability and decreased ability to function.
Identifier: DOID:1596
Synonyms: depression; depressive disorders; depressive neuroses; depressive neurosis; depressive syndrome; depressivity
Parent terms: is a mood disorder
Child terms with annotated genes: major depressive disorder (74); Vascular Depression (1)
